# histone methyltransferase activity (GO:0042054)

Organism: Caenorhabditis elegans
Source: WormEnrichr library GO Molecular Function AutoRIF
Set type: genes linked to the term through PubMed papers that mention both

Genes (38):
rict-1 set-1 dpy-21 prmt-7 lsy-27 ash-2 utx-1 unc-4 mes-3 wdr-5.1 lin-11 hpl-2 prmt-9 lys-4 cbp-1 mes-2 cep-1 set-4 htz-1 dpy-27 lin-12 ccar-1 morc-1 dpy-30 mes-6
rbbp-5 mes-4 lin-61 wdr-46 hpl-1 egl-1 prmt-5 metl-5 cec-3 set-2 ajm-1 set-16 rbr-2
